# histone H4R3 demethylase activity

Organism: Gallus gallus
Source: Gene Ontology annotations
Aspect: molecular function
Evidence codes: IBA biological aspect of ancestor; IEA electronic annotation; ISS sequence or structural similarity

Catalysis of the removal of the methyl group from a modified arginine residue at position 3 of the histone H4 protein. This is a dioxygenase reaction that is dependent on Fe(II) and 2-oxoglutarate.

Genes annotated directly (1):
- JMJD6 (arginine demethylase and lysine hydroxylase): enables, IBA; IEA; ISS

Identifier: GO:0033749
Synonyms: histone demethylase activity (H4-R3 specific); histone H4-methyl-arginine-3 demethylase activity; histone H4R3me demethylase activity
Parent terms: is a 2-oxoglutarate-dependent dioxygenase activity; is a histone H4 demethylase activity
